methylene blue
Homo sapiens, DSigDB

Evidence: text mining of abstracts

Genes named with it (39):
- ACHE (acetylcholinesterase (Yt blood group)): PMID 23159732, 22674800, 24161345, 21765871, 21155827, 23244429
- ALB (albumin): PMID 20298850, 21824000, 20861178, 22617479, 20033290, 20033290
- ATP8A2 (ATPase phospholipid transporting 8A2): PMID 21243375, 22202226, 23160804, 24961414, 20955360, 24948272
- BCL2 (BCL2 apoptosis regulator): PMID 20142237, 24730533, 22056261, 23708127, 24393787, 22507272
- CASP3 (caspase 3): PMID 20142237, 19892878, 24730533, 20957409, 20045455, 20206813
- CFB (complement factor B): PMID 23579821, 24679083, 23357077, 24177433, 24502804, 20861559
- CMPK1 (cytidine/uridine monophosphate kinase 1): PMID 22264584, 20578684, 23348572, 23361100, 22125227, 24534839
- CSF2RA (colony stimulating factor 2 receptor subunit alpha): PMID 22719809, 22633725, 19537928, 20068032, 21210317, 21351110
- CYLD (CYLD lysine 63 deubiquitinase): PMID 23202896, 24830569, 20828005, 20379993, 21446556, 21429663
- CYREN (cell cycle regulator of NHEJ): PMID 24479842, 24278191, 21197261, 24758683, 22832999
- DDR2 (discoidin domain receptor tyrosine kinase 2): PMID 22961511, 20484716, 22591956, 20142303, 21956762, 24948280
- DECR1 (2,4-dienoyl-CoA reductase 1): PMID 24877769, 22733093, 22967759, 21994127, 21275052, 24067647
- DNER (delta/notch like EGF repeat containing): PMID 21446556, 22101073, 23428463, 23882853, 22619580, 20974474
- F9 (coagulation factor IX): PMID 24786305, 22560433, 23202324, 24079405, 21643688, 23962710
- HBB (hemoglobin subunit beta): PMID 22733728, 23990392, 21954509, 24649793, 24026425, 21955645
- HBG2 (hemoglobin subunit gamma 2): PMID 22412293, 21954509, 24084608, 24266433, 23515496, 20181170
- HSPA4 (heat shock protein family A (Hsp70) member 4): PMID 23429201, 24280010, 20348093, 20353025, 23177194
- INS (insulin): PMID 23202332, 22265694, 22452720, 20829073, 23849528, 23849528
- ISYNA1 (inositol-3-phosphate synthase 1): PMID 21577143, 24709058, 23147417, 23147417, 22634580
- KIT (KIT proto-oncogene, receptor tyrosine kinase): PMID 23147528, 20604817, 20604817, 21158014, 20455665, 20455665
- LDHA (lactate dehydrogenase A): PMID 23899457, 21121320, 23603890, 23845394, 23645588, 24682318
- MAOB (monoamine oxidase B): PMID 22235061, 22235061, 22197611, 22197611, 20142303, 20142303
- MPO (myeloperoxidase): PMID 21770106, 24096186, 22966760, 23645502, 23845394, 22513255
- NDUFA5 (NADH:ubiquinone oxidoreductase subunit A5): PMID 24877769, 24792575, 23118969, 22733093, 23741737, 23603135
- NOC2L (NOC2 like nucleolar associated transcriptional repressor): PMID 20635429, 24594039, 24162269, 24568338, 23706688, 23239556
- NR4A3 (nuclear receptor subfamily 4 group A member 3): PMID 20171134, 20403660, 20121179, 24485396, 20034836, 21146850
- PCNA (proliferating cell nuclear antigen): PMID 22299594, 19861145, 20972911, 23408428, 22507272
- REXO1L1P (REXO1 like 1, pseudogene): PMID 22256987, 21888766, 20573956, 24304272, 20629071
- SARS2 (seryl-tRNA synthetase 2, mitochondrial): PMID 21634790, 23530556, 23643046, 24692329, 22204882, 22732099
- SLC25A20 (solute carrier family 25 member 20): PMID 22999465, 22483305, 22483305, 22491148, 20621122, 23126200
- SLC7A1 (solute carrier family 7 member 1): PMID 24792575, 19945444, 21713041, 20833428, 23604568, 22476060
- SLN (sarcolipin): PMID 21575525, 21626079, 21396137, 22521260, 20333553, 25057083
- SNRPB (small nuclear ribonucleoprotein polypeptides B and B1): PMID 23445413, 20399000, 22624379, 22571531, 24220200, 22423995
- SRPX (sushi repeat containing protein X-linked): PMID 22619580, 24094180, 20005630, 21466160, 21681290, 22284756
- TBX1 (T-box transcription factor 1): PMID 24601865, 22284756, 23544629, 23583847, 23246936, 25010459
- TNF (tumor necrosis factor): PMID 20188888, 22883750, 21935796, 23313881, 22809645, 22800832
- TP53 (tumor protein p53): PMID 21314139, 23410627, 23410627, 24792575, 20972911, 24617038
- UBL4A (ubiquitin like 4A): PMID 23135803, 20701405, 20701405, 22219589, 22219589, 24259700
- VIM (vimentin): PMID 23147528, 20604817, 21243375, 21158014, 25071342
